5'-3' RNA helicase activity
Macaca mulatta, Gene Ontology annotations

Unwinding of an RNA helix in the 5' to 3' direction, driven by ATP hydrolysis.

Identifier: GO:0032574
Synonyms: 5' to 3' RNA helicase activity; ATP-dependent 5' to 3' RNA helicase activity; ATP-dependent 5'-3' RNA helicase activity
Parent terms: is a RNA helicase activity
Aspect: molecular function
Evidence codes: IEA electronic annotation

Genes annotated directly: enables, IEA (4):
UPF1, MOV10, IGHMBP2, MOV10L1
